# tRNA wobble base 5-methoxycarbonylmethyl-2-thiouridinylation

Organism: Escherichia coli K-12
Source: Gene Ontology annotations
Aspect: biological process
Evidence codes: IDA direct assay

The process whereby a wobble base uridine residue in a tRNA is modified to 5-methoxycarbonylmethyl-2-thiouridine.

Genes annotated directly (2):
- mnmE (5-carboxymethylaminomethyluridine-tRNA synthase GTPase subunit): involved in, IDA PMID:17062623
- mnmG (5-carboxymethylaminomethyluridine-tRNA synthase subunit MnmG): involved in, IDA PMID:17062623

Complexes and other annotated entities (1):
- tRNA uridine 5-carboxymethylaminomethyl modification complex: involved in, IDA PMID:17062623

Identifier: GO:0002926
Synonyms: mcm5 modification; mcm5s2U34 biosynthesis; tRNA wobble base 5-methoxycarbonylmethyl-2-thiouridine biosynthesis
Parent terms: is a tRNA wobble uridine modification
